Organism: Homo sapiens
Source: ChEA3 tissue library, other lower GI
Content: genes co-expressed with the factor in samples of this tissue

Co-expressed genes (300):
C1QTNF4, LINC02572, RAMP1, F10, LDOC1, SARDH, HAAO, FXYD1, RAB24, PEMT, PRAF2, RADIL, GPX7, AC007325.4, SNHG32, SF3A2, KLF2P2, RPLP1, PDLIM4, ZNF581, FAHD2CP, RP11-231P20.6, MAMSTR, AVPI1, POU2AF3,
CLEC11A, ZNF428, CAVIN3, BBLN, PAGE4, PYCARD, COX7A1, WBP1, DNAJC4, RP11-196G11.1, SYNGR1, RPS8, SPRY1, DBP, C19orf48P, TMED1, FAH, WFIKKN1, NUBP2, RPS15A, R3HCC1, RPS27, DAMA-236L13.20, DCTN3, RPL39L,
TCEA2, DADB-127H9.10, PIANP, GSTM5, A1BG, MAD2L2, VAMP5, BCAN, MRPS6, SIX5, NPM3, IFI27L2, MYL3, RGS10, TMEM198B, RPP25L, GARIN5A, LAGE3, SEZ6L2, TMEM204, LY6E, MDK, NRM, FLYWCH2, AC012314.1,
AC012314.2, AC012314.3, AC012314.4, AC012314.5, AC012314.6, RPS23, ZNF385A, MFAP2, MRPS24, UBXN1, DNAJC19, HYI, TMEM59L, ADISSP, PTN, C12orf57, KCNIP1, NBDY, KRT17, RARRES2, ISOC2, RTL8A, NLGN3, RTN4R, PPP1R14A,
NAXE, DRAP1, AC027612.6, COL23A1, CUTA, NUDT1, SNAPC2, NTHL1, CCDC28B, TUBG2, EMP3, BAD, CA4, RPS27A, BCKDHA, PMS2P4, CFAP20, ECM1, NOB1, EEFSEC, ENHO, CUEDC2, DUSP15, FBLN7, EDARADD,
USE1, TUBA3E, FKBP7, MYG1, STMN3, RAB4B-EGLN2, RBMX2, OXA1L, PPIH, MRPL11, SPATC1L, HOXA10, HVCN1, FUOM, ERICH6, RNASEH2C, HCFC1R1, SRRM3, RTL8C, UQCRH, SWI5, HSD17B14, RP11-195F19.5, ERCC1, RPL18,
GPR137, ATP1B2, IFITM1, DNAJC30, DDAH2, RABAC1, KLF2P3, NIFK, CHIC2, RAB34, ATP6V1G2-DDX39B, FOXS1, RP11-80H18.3, FUZ, GALK1, DTX1, RP11-599B13.6, CKLF, JAGN1, RP11-1021N1.1, YIF1A, RPL30, BEX3, AC009133.22, TMEM256-PLSCR3,
EXOSC5, RAB3A, NACAD, RPS12, GAL3ST4, SIVA1, PALM, RNF25, WDR83OS, SNAP47, SERPINF1, CTSF, RPS5, BRF2, LSM2, POLR2G, OLFM2, AP2A1, SLC16A8, EVA1B, AZIN2, NDUFS3, PRDX2, RPL35A, PDE4A,
PPP5C, SUPT4H1, WHR1, DNPH1, NT5DC2, MZT2B, PLTP, NOSIP, C1orf50, PRSS30P, TUBA3D, TGFB1I1, FZD2, RBP1, ALKBH4, PNKD, EMILIN3, UQCC2, FKBP11, GABARAPL2, KLK6, GYPC, DPYSL4, USP11, NFKBIL1,
CZIB, AP2S1, RHOG, SEC61B, CNTFR, SPSB3, B4GAT1, RWDD1, C8orf33, POP5, ATP5PO, EXOSC4, KIF25, HOXA3, DGCR6L, STX10, ANKRD39, SELENOM, EMC6, LRPAP1, NTMT1, ACD, CCS, UBL7, RPL24P4,
CSDC2, AARSD1, ZNF576, TMEM256, PARL, APOBEC3C, RPUSD3, RPL29, COMMD1, PSMD8, NDUFAF3, COPS9, TFAP4, TMEM9, RP11-60C6.5, FDXR, HAGHL, ISLR, MRPS18B, AIP, NME3, PIN1, SNRPN, SGF29, ESS2,
PMF1-BGLAP, MRPL43, OAZ2, RBM42, NME6, COMMD6, CDK4, APEX1, RPS17, PTGDS, APBB1, BACC1, AKT1S1, KCTD17, NHP2, TMEM8B, PLPP1, RTL8B, STOML2, EIF1B, PPDPF, MLST8, RRP7BP, THAP8, TADA3

Transcription factor: SOX15 (SRY-box transcription factor 15)
